Phenotype: increased histone H3-K9 trimethylation at subtelomeric heterochromatin during vegetative growth
Species: Schizosaccharomyces pombe
Database: PomBase single-locus phenotype annotations
Description: A cellular process phenotype observed in the vegetative growth phase of the life cycle in which the trimethylation of lysine at position 9 of histone H3 at subtelomeric regions occurs to a greater extent than normal.
Identifier: FYPO:0007508
Synonyms: increased histone H3 K9 trimethylation at subtelomeric heterochromatin during vegetative growth; increased histone H3-K9 trimethylation at subtelomere during vegetative growth; increased histone H3K9 trimethylation at subtelomeric heterochromatin during vegetative growth; increased histone H3K9me3 at subtelomeric heterochromatin during vegetative growth; increased histone lysine H3 K9 trimethylation at subtelomeric heterochromatin during vegetative growth
Parent terms: is a increased histone H3-K9 trimethylation during vegetative growth

Genes whose perturbation gives this phenotype (3):
- sap49 (U2 snRNP-associated RNA-binding protein Sap49): sap49-A175V (amino_acid_mutation, Not assayed or wild type, Chromatin immunoprecipitation experiment) PMID:41501458
- lsd1 (histone demethylase SWIRM1): lsd1delta (deletion, Chromatin immunoprecipitation experiment) PMID:17434129
- raf1 (CLRC ubiquitin ligase complex WD repeat subunit Raf1/Dos1): raf1+ (wild_type, Overexpression, Chromatin immunoprecipitation experiment) PMID:41501458
